retinal vein occlusion
Homo sapiens, Alliance of Genome Resources disease annotations

Blockage of the RETINAL VEIN. Those at high risk for this condition include patients with HYPERTENSION; DIABETES MELLITUS; ATHEROSCLEROSIS; and other CARDIOVASCULAR DISEASES.

Identifier: DOID:1727
Synonyms: occlusion of retinal vein; retinal vein occlusions; retinal vein thrombosis; RVO; thrombosis of retinal vein
Parent terms: is a retinal vascular occlusion; is a Venous Thrombosis
Child terms with annotated genes: venous tributary occlusion of retina (1); central retinal vein occlusion (2)
Evidence codes: IAGP association of genotype and phenotype; IDA direct assay; IEA electronic annotation; IEP expression pattern

Associated genes (18):
- KCNJ10 (potassium inwardly rectifying channel subfamily J member 10): marker via orthology, IEA based on Kcnj10 (Rno)
- MTHFR (methylenetetrahydrofolate reductase): implicated, IAGP PMID:10485556
- F5 (coagulation factor V): implicated, IAGP PMID:10511031; IAGP PMID:16113792
- MMP2 (matrix metallopeptidase 2): implicated, IAGP PMID:23791966
- VEGFB (vascular endothelial growth factor B): marker via orthology, IEA based on Vegfb (Rno)
- CRP (C-reactive protein): marker, IEP PMID:6720266
- IL1B (interleukin 1 beta): marker via orthology, IEA based on Il1b (Rno)
- ITGA2 (integrin subunit alpha 2): implicated, IAGP PMID:12928694
- FGF2 (fibroblast growth factor 2): marker via orthology, IEA based on Fgf2 (Rno)
- SERPINF1 (serpin family F member 1): marker, IEP PMID:21275514
- AQP1 (aquaporin 1 (Colton blood group)): marker via orthology, IEA based on Aqp1 (Rno)
- PON1 (paraoxonase 1): marker, IEP PMID:18084236 | implicated, IAGP PMID:23441121
- VEGFA (vascular endothelial growth factor A): marker via orthology, IEA based on Vegfa (Rno)
- SERPINE1 (serpin family E member 1): marker, IEP PMID:15213845 | implicated, IAGP PMID:16244763
- IL6 (interleukin 6): marker via orthology, IEA based on Il6 (Rno)
- NRP1 (neuropilin 1): implicated via orthology, IEA based on Nrp1 (Mmu)
- F2 (coagulation factor II, thrombin): implicated, IDA PMID:22800650
- AQP4 (aquaporin 4): marker via orthology, IEA based on Aqp4 (Rno)

Shown not to apply (3):
- F5 : not implicated, IAGP PMID:10634550
- F2 : not implicated, IAGP PMID:14994919
- MTHFR : not implicated, IAGP PMID:23289804; IAGP PMID:24250697

Further genes annotated to more specific terms (1):
- PROC (protein C, inactivator of coagulation factors Va and VIIIa)
